Organism: Homo sapiens
Source: Harmonizome dataset HuBMAP ASCT+B Augmented with RNA-seq Coexpression
Set type: cell type
Association: gene-cell type associations from curated genetic association studies
Measurement: association by various assays and literature curation

Genes (13):
CCR7, CD2, CD3E, CD4, CD48, CD5, FOXP3, ICOS, IL2RA, IL2RG, IL7R, ISG20, SLAMF1

Gene set: Spleen_CT1_T Regulatory Cell
